tropisetron
Mus musculus, DrugCentral

Targets (4):
- Htr3a (5-hydroxytryptamine (serotonin) receptor 3A): pKi 8.42; ion channel
- Htr3b (5-hydroxytryptamine (serotonin) receptor 3B): pKi 8.42; ion channel
- Htr4 (5 hydroxytryptamine (serotonin) receptor 4): antagonist; pKi 7.1; gpcr
- Chrna7 (cholinergic receptor, nicotinic, alpha polypeptide 7): pKi 8.16; ion channel
